Ccdc91
Mus musculus, miEAA, miRTarBase mature

microRNAs (2):
- mmu-miR-134-5p
- mmu-miR-9-5p
